Organism: Xenopus tropicalis
Source: Gene Ontology annotations
Aspect: molecular function
Evidence codes: IBA biological aspect of ancestor; IEA electronic annotation

Genes annotated directly (4):
- cyb5r1 (cytochrome b5 reductase 1): enables, IBA
- cyb5r2 (cytochrome b5 reductase 2): enables, IBA
- cyb5r3 (cytochrome b5 reductase 3): enables, IEA; IBA
- cyb5r4 (cytochrome b5 reductase 4): enables, IBA

GO term: cytochrome-b5 reductase activity, acting on NAD(P)H
Catalysis of the reaction: 2 Fe(III)-[cytochrome b5] + NAD(P)H = 2 Fe(II)-[cytochrome b5] + NAD(P)+ + H+.
Identifier: GO:0004128
Parent terms: is a oxidoreductase activity, acting on NAD(P)H, heme protein as acceptor
Child terms with annotated genes: cytochrome-b5 reductase activity, acting on NADH (4)
